Relations of Homo sapiens ISM2 in curated interaction databases, through Pathway Commons

ISM2 interacts with BCHE (BioGRID) [PMID 33961781]; CHMP4C (BioGRID) [PMID 31586073]; CNPY4 (BioGRID) [PMID 33961781]; DOCK6 (BioGRID) [PMID 33961781]; DOCK7 (BioGRID) [PMID 33961781]; DPY19L3 (BioGRID) [PMID 33961781]; GALNT2 (BioGRID) [PMID 33961781]; LRCH2 (BioGRID) [PMID 33961781]; LRCH4 (BioGRID) [PMID 33961781]; PEX1 (BioGRID) [PMID 33961781]; PHLDB3 (BioGRID) [PMID 33961781]; PTRH2 (BioGRID) [PMID 33961781]; RPS3 (BioGRID) [PMID 33961781]; RSPRY1 (BioGRID) [PMID 33961781]; SCN3B (IntAct/BioGRID) [PMID 32296183].